PHYHIP (Homo sapiens): relations recorded in curated interaction databases

PHYHIP interacts with ADGRB1 (HPRD) [PMID 11245925]; ANKRD12 (BioGRID) [PMID 26186194, 28514442, 33961781]; ANKRD40 (BioGRID) [PMID 33961781]; CA10 (IntAct/BioGRID) [PMID 26186194, 28514442, 33961781]; COG7 (BioGRID) [PMID 33961781]; COPS6 (IntAct/BioGRID/HPRD) [PMID 16169070]; DYRK1A (BIND/HPRD) [PMID 15694837]; EEF1A1 (IntAct/BioGRID/HPRD) [PMID 16169070]; ERG28 (IntAct/BioGRID/HPRD) [PMID 16169070]; FAM131A (IntAct/BioGRID/HPRD) [PMID 16169070]; HDAC11 (IntAct/BioGRID/HPRD) [PMID 16169070]; HNRNPA1 (IntAct/HPRD) [PMID 16169070]; KIF15 (IntAct/BioGRID) [PMID 26186194, 28514442, 33961781]; LIMD1 (IntAct/BioGRID) [PMID 26186194, 28514442, 33961781]; MAGED4 (IntAct/BioGRID/HPRD) [PMID 16169070]; MAGED4B (IntAct/BioGRID/HPRD) [PMID 16169070]; MARCHF7 (BioGRID) [PMID 33961781]; MED8 (IntAct/BioGRID/HPRD) [PMID 16169070]; METTL18 (IntAct/BioGRID/HPRD) [PMID 16169070]; MSI2 (BioGRID) [PMID 33961781]; NDRG1 (IntAct/BioGRID/HPRD) [PMID 16169070]; NDUFV3 (IntAct/BioGRID/HPRD) [PMID 16169070]; NFE2 (IntAct/HPRD) [PMID 16169070]; PAQR5 (IntAct/BioGRID) [PMID 26186194, 28514442, 33961781]; PARL (BioGRID) [PMID 33961781].
PHYHIP interacts with PHYH (HPRD) [PMID 10686344]; PHYHIPL (BioGRID) [PMID 33961781]; PNPLA2 (IntAct/BioGRID/HPRD) [PMID 16169070]; PPIE (IntAct/BioGRID/HPRD) [PMID 16169070]; PRKD2 (IntAct/BioGRID) [PMID 26186194, 28514442, 33961781]; PRMT5 (IntAct/BioGRID/HPRD) [PMID 16169070]; PTRH2 (IntAct/BioGRID) [PMID 26186194, 28514442, 33961781]; S100A13 (IntAct/BioGRID/HPRD) [PMID 16169070]; SMARCC2 (IntAct/BioGRID/HPRD) [PMID 16169070]; SUPT5H (IntAct/HPRD) [PMID 16169070]; TMEM255B (IntAct/BioGRID) [PMID 26186194, 28514442, 33961781]; TRIP6 (IntAct/BioGRID) [PMID 26186194, 28514442, 33961781]; TTR (IntAct/BioGRID/HPRD) [PMID 16169070]; TUBB1 (BioGRID) [PMID 33961781]; TUBB8 (BioGRID) [PMID 33961781]; WDR89 (IntAct/BioGRID/HPRD) [PMID 16169070]; ZZEF1 (IntAct/BioGRID/HPRD) [PMID 16169070].